# Chromaffin cell, Adrenal gland, Adrenal neuroblastoma

Organism: Homo sapiens
Source: CellMarker 2.0
Tissue: Adrenal gland
Condition: Adrenal neuroblastoma

Marker genes (2):
- CHGB (chromogranin B): experiment (PMID 32946775)
- TH (tyrosine hydroxylase): experiment (PMID 32946775)

Cell Ontology: CL:0000166
Papers: Single-Cell Characterization of Malignant Phenotypes and Developmental Trajectories of Adrenal Neuroblastoma. Cancer cell 2020 (PMID 32946775)
